Organism: Homo sapiens
Source: Enrichr library lncHUB lncRNA Co-Expression
Set type: genes whose expression correlates most with the named gene across public RNA-seq samples
Resource: https://amp.pharm.mssm.edu/lnchub/

Genes (100):
- TEX54 (testis expressed 54)
- MEIS1 (Meis homeobox 1)
- C1orf159 (chromosome 1 open reading frame 159)
- TAMM41 (TAM41 mitochondrial translocator assembly and maintenance homolog)
- KCTD1 (potassium channel tetramerization domain containing 1)
- STX18 (syntaxin 18)
- STK36 (serine/threonine kinase 36)
- SLC25A35 (solute carrier family 25 member 35)
- OR51V1 (olfactory receptor family 51 subfamily V member 1)
- TAAR5 (trace amine associated receptor 5)
- CLDN24 (claudin 24)
- OR4D5 (olfactory receptor family 4 subfamily D member 5)
- OR8B12 (olfactory receptor family 8 subfamily B member 12)
- KRTAP25-1 (keratin associated protein 25-1)
- LGR5 (leucine rich repeat containing G protein-coupled receptor 5)
- ASRGL1 (asparaginase and isoaspartyl peptidase 1)
- OR4C12 (olfactory receptor family 4 subfamily C member 12)
- LIMS4 (LIM zinc finger domain containing 4)
- TMPRSS12 (transmembrane serine protease 12)
- SOX17 (SRY-box transcription factor 17)
- ADAM30 (ADAM metallopeptidase domain 30)
- ARHGAP8 (Rho GTPase activating protein 8)
- CLDN22 (claudin 22)
- MRPL9 (mitochondrial ribosomal protein L9)
- LIMS3 (LIM zinc finger domain containing 3)
- FBXW12 (F-box and WD repeat domain containing 12)
- ACP6 (acid phosphatase 6, lysophosphatidic)
- NOXA1 (NADPH oxidase activator 1)
- ZIM3 (zinc finger imprinted 3)
- ADAMTS6 (ADAM metallopeptidase with thrombospondin type 1 motif 6)
- CATSPER4 (cation channel sperm associated 4)
- OR6C75 (olfactory receptor family 6 subfamily C member 75)
- HOXB3 (homeobox B3)
- NPIPB11 (nuclear pore complex interacting protein family member B11)
- TTC21A (tetratricopeptide repeat domain 21A)
- OR4D9 (olfactory receptor family 4 subfamily D member 9)
- OR5AP2 (olfactory receptor family 5 subfamily AP member 2)
- IQCM (IQ motif containing M)
- PROP1 (PROP paired-like homeobox 1)
- OR10G3 (olfactory receptor family 10 subfamily G member 3)
- CCSER1 (coiled-coil serine rich protein 1)
- GPHRB (golgi pH regulator B)
- OR10W1 (olfactory receptor family 10 subfamily W member 1)
- FSCB (fibrous sheath CABYR binding protein)
- PRAMEF18 (PRAME family member 18)
- OR6M1 (olfactory receptor family 6 subfamily M member 1)
- MGAT4D (MGAT4 family member D)
- OR9Q1 (olfactory receptor family 9 subfamily Q member 1)
- SLC36A3 (solute carrier family 36 member 3)
- CCDC28A-AS1 (CCDC28A antisense RNA 1)
- OR12D3 (olfactory receptor family 12 subfamily D member 3)
- ASIC5 (acid sensing ion channel subunit family member 5)
- PSMD4 (proteasome 26S subunit ubiquitin receptor, non-ATPase 4)
- OR1S2 (olfactory receptor family 1 subfamily S member 2)
- OR6C65 (olfactory receptor family 6 subfamily C member 65)
- RHEX (regulator of hemoglobinization and erythroid cell expansion)
- NUDT17 (nudix hydrolase 17)
- SPAM1 (sperm adhesion molecule 1)
- DEFB116 (defensin beta 116)
- CAMKMT (calmodulin-lysine N-methyltransferase)
- NFILZ (NFIL3 like basic leucine zipper)
- OR4C5 (olfactory receptor family 4 subfamily C member 5)
- DEFB107B (defensin beta 107B)
- HOXB6 (homeobox B6)
- CIMIP2A (ciliary microtubule inner protein 2A)
- WNT7A (Wnt family member 7A)
- FAM47A (family with sequence similarity 47 member A)
- C20orf173 (chromosome 20 open reading frame 173)
- CBLL2 (Cbl proto-oncogene like 2)
- NR2E3 (nuclear receptor subfamily 2 group E member 3)
- KRTAP23-1 (keratin associated protein 23-1)
- PSMB4 (proteasome 20S subunit beta 4)
- YJU2B (YJU2 splicing factor homolog B)
- GALR2 (galanin receptor 2)
- SLC19A1 (solute carrier family 19 member 1)
- SPRY3 (sprouty RTK signaling antagonist 3)
- OR1L1 (olfactory receptor family 1 subfamily L member 1)
- MECOM (MDS1 and EVI1 complex locus)
- TVP23C-CDRT4 (TVP23C-CDRT4 readthrough)
- HOXB5 (homeobox B5)
- TEX47 (testis expressed 47)
- CARM1 (coactivator associated arginine methyltransferase 1)
- SLC35G3 (solute carrier family 35 member G3)
- NPIPA5 (nuclear pore complex interacting protein family member A5)
- DIPK1B (divergent protein kinase domain 1B)
- FOXB1 (forkhead box B1)
- SLC35G4 (solute carrier family 35 member G4)
- OR6T1 (olfactory receptor family 6 subfamily T member 1)
- BCL9 (BCL9 transcription coactivator)
- AGTR2 (angiotensin II receptor type 2)
- EMX2 (empty spiracles homeobox 2)
- CDRT4 (CMT1A duplicated region transcript 4)
- ZNF91 (zinc finger protein 91)
- GPHRA (golgi pH regulator A)
- OR8K1 (olfactory receptor family 8 subfamily K member 1)
- CCDC157 (coiled-coil domain containing 157)
- TMEM225 (transmembrane protein 225)
- POGZ (pogo transposable element derived with ZNF domain)
- PRR5-ARHGAP8 (PRR5-ARHGAP8 readthrough)
- OR4K2 (olfactory receptor family 4 subfamily K member 2)

Set: LINC02543
